ATP:ADP antiporter activity
Aspergillus nidulans FGSC A4, Gene Ontology annotations

Catalysis of the reaction: ATP(out) + ADP(in) = ATP(in) + ADP(out).

Identifier: GO:0005471
Synonyms: adenine nucleotide translocase; ADP/ATP carrier protein; ADP/ATP translocase; ATP/ADP exchange; ATP/ADP exchanger
Parent terms: is a ATP transmembrane transporter activity; is a ADP transmembrane transporter activity; is a antiporter activity
Aspect: molecular function
Evidence codes: IBA biological aspect of ancestor; IEA electronic annotation; ISA sequence alignment

Genes annotated directly (2):
- amcA (protein amc-1): enables, ISA PMID:9773270
- ANIA_04064 (ADP/ATP carrier protein): enables, IBA; IEA
